Organism: Saccharomyces cerevisiae S288C
Source: Gene Ontology annotations
Aspect: biological process
Evidence codes: IBA biological aspect of ancestor; IEA electronic annotation; IMP mutant phenotype

Genes annotated directly (38):
- CIC1 (Cic1p): involved in, IMP PMID:14623999; IMP PMID:21811236
- DBP10 (ATP-dependent RNA helicase DBP10): involved in, IMP PMID:10871363; IBA
- DBP6 (putative ATP-dependent RNA helicase DBP6): involved in, IMP PMID:9528757
- DBP7 (putative ATP-dependent RNA helicase): acts upstream of or within, IMP (part of cytosolic large ribosomal subunit assembly) PMID:9582098
- DBP9 (ATP-dependent DNA/RNA helicase): involved in, IMP PMID:11565753
- ERB1 (ribosome biogenesis protein ERB1): involved in, IBA; IEA
- HAS1 (ATP-dependent RNA helicase HAS1): involved in, IMP PMID:23788678; IBA
- HIT1 (Hit1p): involved in, IMP PMID:25170085; IBA
- IPI1 (Ipi1p): involved in, IMP PMID:12089522
- MAK11 (Mak11p): involved in, IMP PMID:17308036; IBA
- MAK16 (ribosome biosynthesis protein MAK16): involved in, IMP PMID:16710831; IBA
- MAK5 (ATP-dependent RNA helicase): involved in, IMP PMID:13680366
- NIP7 (ribosome biosynthesis protein NIP7): involved in, IMP PMID:9271378
- NOP12 (rRNA-processing protein NOP12): involved in, IMP PMID:11452019; IMP PMID:21811236; IBA
- NOP15 (rRNA-binding ribosome biosynthesis protein NOP15): involved in, IMP PMID:21811236
- NOP2 (rRNA (cytosine-C5-)-methyltransferase NOP2): involved in, IMP PMID:8972218
- NOP4 (mRNA-binding ribosome biosynthesis protein NOP4): involved in, IMP PMID:8039505
- NOP53 (Nop53p): involved in, IMP PMID:15686447
- NOP7 (mRNA-binding ribosome synthesis protein NOP7): involved in, IBA; IEA
- NOP8 (Nop8p): involved in, IMP PMID:9891085
- NSA2 (rRNA-processing protein NSA2): involved in, IMP PMID:16861225; IBA
- NUG1 (RNA-binding GTPase NUG1): involved in, IMP PMID:12089522
- PRP43 (DEAH-box ATP-dependent RNA helicase PRP43): involved in, IMP PMID:16382143
- RAI1 (decapping nuclease): involved in, IMP PMID:10805743
- RLP7 (Rlp7p): involved in, IMP PMID:11087857; IBA
- RPF1 (rRNA-binding ribosome biosynthesis protein RPF1): involved in, IMP PMID:11864606
- RPF2 (rRNA-binding ribosome biosynthesis protein RPF2): involved in, IMP PMID:11864606; IBA
- RPL35A (60S ribosomal protein uL29 RPL35A): involved in, IMP PMID:20392820; IEA; IBA
- RPL35B (60S ribosomal protein uL29 RPL35B): involved in, IMP PMID:20392820; IEA; IBA
- RPS26A (40S ribosomal protein eS26 RPS26A): involved in, IMP PMID:25144938; IEA
- RPS26B (40S ribosomal protein eS26 RPS26B): involved in, IMP PMID:25144938; IEA
- RRP15 (rRNA-processing protein RRP15): involved in, IMP PMID:15769876; IBA
- SPB1 (27S pre-rRNA (guanosine2922-2'-O)-methyltransferase): involved in, IMP PMID:10556316; IMP PMID:10648622; IBA
- SSF1 (rRNA-binding ribosome biosynthesis protein): involved in, IMP PMID:11864607; IBA
- TIF6 (translation initiation factor 6): involved in, IMP PMID:11238882
- TSR2 (Tsr2p): involved in, IMP PMID:25144938; IBA
- URB1 (Urb1p): involved in, IMP PMID:15208443; IBA
- YTM1 (Ytm1p): involved in, IEA

Genes annotated directly: involved in, IBA (5):
- SSF2 (rRNA-binding ribosome biosynthesis protein)
- BCD1 (Bcd1p)
- MRH4 (ATP-dependent RNA helicase)
- RPL7A (60S ribosomal protein uL30 RPL7A)
- RPL7B (60S ribosomal protein uL30 RPL7B)

Further genes annotated to more specific terms (12):
BRX1 DBP3 GRC3 LAS1 RAT1 RPL17A RPL17B RPL37A RPL37B RRP17 RRP5 TOM1

GO term: maturation of LSU-rRNA from tricistronic rRNA transcript (SSU-rRNA, 5.8S rRNA, LSU-rRNA)
Any process involved in the maturation of a precursor Large SubUnit (LSU) ribosomal RNA (rRNA) molecule into a mature LSU-rRNA molecule from the pre-rRNA molecule originally produced as a tricistronic rRNA transcript that contains the Small Subunit (SSU) rRNA, 5.8S rRNA, and Large Subunit (LSU) in that order from 5' to 3' along the primary transcript.
Identifier: GO:0000463
Parent terms: is a maturation of LSU-rRNA
Child terms with annotated genes: cleavage in ITS2 between 5.8S rRNA and LSU-rRNA of tricistronic rRNA transcript (SSU-rRNA, 5.8S rRNA, LSU-rRNA) (9); endonucleolytic cleavage in ITS1 upstream of 5.8S rRNA from tricistronic rRNA transcript (SSU-rRNA, 5.8S rRNA, LSU-rRNA) (4); generation of mature 5'-end of LSU-rRNA from tricistronic rRNA transcript (SSU-rRNA, 5.8S rRNA, LSU-rRNA) (1)
